# protein-cysteine S-palmitoyltransferase activity (GO:0019706)

Organism: Homo sapiens
Source: miEAA, GO Annotations indirect mature

microRNAs (556):
hsa-let-7a-5p, hsa-let-7e-5p, hsa-let-7f-5p, hsa-miR-101-3p, hsa-miR-106a-5p, hsa-miR-106b-5p, hsa-miR-107, hsa-miR-1178-3p, hsa-miR-1180-5p, hsa-miR-1184, hsa-miR-1200, hsa-miR-1202, hsa-miR-1205, hsa-miR-122-3p, hsa-miR-122-5p, hsa-miR-1226-3p, hsa-miR-1226-5p, hsa-miR-1227-3p, hsa-miR-1229-3p, hsa-miR-1236-3p, hsa-miR-124-3p, hsa-miR-1245b-3p, hsa-miR-1245b-5p, hsa-miR-1247-3p, hsa-miR-125a-3p,
hsa-miR-125a-5p, hsa-miR-127-5p, hsa-miR-1271-3p, hsa-miR-1273h-5p, hsa-miR-1279, hsa-miR-1285-5p, hsa-miR-129-5p, hsa-miR-1294, hsa-miR-1295b-3p, hsa-miR-1295b-5p, hsa-miR-1296-5p, hsa-miR-1297, hsa-miR-1298-3p, hsa-miR-1301-3p, hsa-miR-1304-3p, hsa-miR-130b-3p, hsa-miR-132-3p, hsa-miR-134-5p, hsa-miR-136-5p, hsa-miR-137-3p, hsa-miR-140-3p, hsa-miR-140-5p, hsa-miR-143-3p, hsa-miR-143-5p, hsa-miR-1468-3p,
hsa-miR-148a-3p, hsa-miR-148b-3p, hsa-miR-149-3p, hsa-miR-149-5p, hsa-miR-152-3p, hsa-miR-153-3p, hsa-miR-1537-3p, hsa-miR-154-3p, hsa-miR-155-3p, hsa-miR-17-3p, hsa-miR-17-5p, hsa-miR-181a-5p, hsa-miR-181b-2-3p, hsa-miR-181b-3p, hsa-miR-181b-5p, hsa-miR-181c-5p, hsa-miR-181d-5p, hsa-miR-1827, hsa-miR-183-5p, hsa-miR-185-5p, hsa-miR-186-5p, hsa-miR-1910-3p, hsa-miR-1912-3p, hsa-miR-1913, hsa-miR-192-3p,
hsa-miR-192-5p, hsa-miR-196a-3p, hsa-miR-196a-5p, hsa-miR-197-3p, hsa-miR-1976, hsa-miR-198, hsa-miR-199a-3p, hsa-miR-199a-5p, hsa-miR-199b-3p, hsa-miR-199b-5p, hsa-miR-19a-3p, hsa-miR-19b-1-5p, hsa-miR-19b-3p, hsa-miR-202-5p, hsa-miR-203a-5p, hsa-miR-203b-5p, hsa-miR-204-3p, hsa-miR-204-5p, hsa-miR-205-3p, hsa-miR-208a-5p, hsa-miR-208b-5p, hsa-miR-20a-5p, hsa-miR-20b-5p, hsa-miR-211-5p, hsa-miR-215-5p,
hsa-miR-216b-3p, hsa-miR-216b-5p, hsa-miR-218-2-3p, hsa-miR-221-5p, hsa-miR-222-5p, hsa-miR-223-5p, hsa-miR-2276-5p, hsa-miR-24-3p, hsa-miR-25-3p, hsa-miR-25-5p, hsa-miR-2682-5p, hsa-miR-26a-5p, hsa-miR-26b-5p, hsa-miR-296-3p, hsa-miR-296-5p, hsa-miR-297, hsa-miR-298, hsa-miR-29a-3p, hsa-miR-302f, hsa-miR-30a-5p, hsa-miR-30b-3p, hsa-miR-30b-5p, hsa-miR-30c-1-3p, hsa-miR-30c-2-3p, hsa-miR-30c-5p,
hsa-miR-30d-5p, hsa-miR-30e-5p, hsa-miR-31-5p, hsa-miR-3116, hsa-miR-3120-5p, hsa-miR-3122, hsa-miR-3126-5p, hsa-miR-3127-3p, hsa-miR-3128, hsa-miR-3129-5p, hsa-miR-3130-5p, hsa-miR-3140-3p, hsa-miR-3142, hsa-miR-3158-5p, hsa-miR-3160-5p, hsa-miR-3177-5p, hsa-miR-3185, hsa-miR-3189-5p, hsa-miR-3190-5p, hsa-miR-3192-5p, hsa-miR-3194-5p, hsa-miR-3198, hsa-miR-32-3p, hsa-miR-32-5p, hsa-miR-320a-3p,
hsa-miR-320b, hsa-miR-324-3p, hsa-miR-329-3p, hsa-miR-330-5p, hsa-miR-335-5p, hsa-miR-337-3p, hsa-miR-338-3p, hsa-miR-342-3p, hsa-miR-342-5p, hsa-miR-34b-5p, hsa-miR-3529-3p, hsa-miR-3606-5p, hsa-miR-361-3p, hsa-miR-3612, hsa-miR-362-3p, hsa-miR-363-3p, hsa-miR-3646, hsa-miR-3650, hsa-miR-3662, hsa-miR-3665, hsa-miR-367-3p, hsa-miR-3672, hsa-miR-3689a-3p, hsa-miR-3689b-3p, hsa-miR-3689c,
hsa-miR-3689d, hsa-miR-3714, hsa-miR-374c-5p, hsa-miR-375-3p, hsa-miR-377-3p, hsa-miR-377-5p, hsa-miR-383-3p, hsa-miR-383-5p, hsa-miR-3913-5p, hsa-miR-3922-5p, hsa-miR-3926, hsa-miR-3929, hsa-miR-3937, hsa-miR-3941, hsa-miR-3942-3p, hsa-miR-3944-5p, hsa-miR-3972, hsa-miR-409-5p, hsa-miR-423-5p, hsa-miR-4251, hsa-miR-4252, hsa-miR-4262, hsa-miR-4271, hsa-miR-4279, hsa-miR-4284,
hsa-miR-4287, hsa-miR-4302, hsa-miR-4303, hsa-miR-4309, hsa-miR-4310, hsa-miR-4313, hsa-miR-4314, hsa-miR-4324, hsa-miR-4325, hsa-miR-4329, hsa-miR-4418, hsa-miR-4420, hsa-miR-4423-3p, hsa-miR-4433a-3p, hsa-miR-4433b-5p, hsa-miR-4443, hsa-miR-4446-5p, hsa-miR-4452, hsa-miR-4455, hsa-miR-4460, hsa-miR-4465, hsa-miR-4469, hsa-miR-4471, hsa-miR-4478, hsa-miR-4480,
hsa-miR-4481, hsa-miR-4482-5p, hsa-miR-449c-5p, hsa-miR-450a-1-3p, hsa-miR-4510, hsa-miR-4511, hsa-miR-451a, hsa-miR-451b, hsa-miR-452-3p, hsa-miR-4523, hsa-miR-4524a-3p, hsa-miR-4534, hsa-miR-4537, hsa-miR-4539, hsa-miR-455-3p, hsa-miR-4635, hsa-miR-4639-3p, hsa-miR-4639-5p, hsa-miR-4643, hsa-miR-4646-3p, hsa-miR-4646-5p, hsa-miR-4649-3p, hsa-miR-4651, hsa-miR-4653-3p, hsa-miR-4654,
hsa-miR-4659a-3p, hsa-miR-4659b-3p, hsa-miR-466, hsa-miR-4660, hsa-miR-4662a-5p, hsa-miR-4664-5p, hsa-miR-4666a-5p, hsa-miR-4668-3p, hsa-miR-4670-3p, hsa-miR-4672, hsa-miR-4680-5p, hsa-miR-4683, hsa-miR-4685-3p, hsa-miR-4686, hsa-miR-4690-3p, hsa-miR-4695-5p, hsa-miR-4708-5p, hsa-miR-4710, hsa-miR-4711-3p, hsa-miR-4713-5p, hsa-miR-4716-3p, hsa-miR-4717-3p, hsa-miR-4722-3p, hsa-miR-4722-5p, hsa-miR-4724-5p,
hsa-miR-4725-3p, hsa-miR-4728-5p, hsa-miR-4731-5p, hsa-miR-4736, hsa-miR-4744, hsa-miR-4745-5p, hsa-miR-4747-5p, hsa-miR-4755-5p, hsa-miR-4758-3p, hsa-miR-4762-3p, hsa-miR-4768-3p, hsa-miR-4768-5p, hsa-miR-4769-5p, hsa-miR-4770, hsa-miR-4772-5p, hsa-miR-4775, hsa-miR-4780, hsa-miR-4786-5p, hsa-miR-4789-3p, hsa-miR-4793-3p, hsa-miR-4797-5p, hsa-miR-484, hsa-miR-485-5p, hsa-miR-486-5p, hsa-miR-487a-3p,
hsa-miR-487a-5p, hsa-miR-487b-5p, hsa-miR-493-5p, hsa-miR-495-5p, hsa-miR-497-3p, hsa-miR-498-5p, hsa-miR-5006-3p, hsa-miR-5006-5p, hsa-miR-500a-5p, hsa-miR-500b-3p, hsa-miR-504-3p, hsa-miR-5047, hsa-miR-507, hsa-miR-508-5p, hsa-miR-5089-5p, hsa-miR-509-3-5p, hsa-miR-509-5p, hsa-miR-5100, hsa-miR-511-3p, hsa-miR-513c-5p, hsa-miR-514b-5p, hsa-miR-515-5p, hsa-miR-5186, hsa-miR-5187-3p, hsa-miR-5187-5p,
hsa-miR-5196-5p, hsa-miR-519a-3p, hsa-miR-519b-3p, hsa-miR-519c-3p, hsa-miR-519d-3p, hsa-miR-519d-5p, hsa-miR-519e-5p, hsa-miR-520a-5p, hsa-miR-525-5p, hsa-miR-526b-3p, hsa-miR-526b-5p, hsa-miR-541-5p, hsa-miR-544b, hsa-miR-545-3p, hsa-miR-548a-5p, hsa-miR-548ab, hsa-miR-548ad-5p, hsa-miR-548ae-5p, hsa-miR-548aj-5p, hsa-miR-548ak, hsa-miR-548am-5p, hsa-miR-548ap-5p, hsa-miR-548aq-5p, hsa-miR-548ar-5p, hsa-miR-548as-5p,
hsa-miR-548au-5p, hsa-miR-548av-5p, hsa-miR-548aw, hsa-miR-548ay-5p, hsa-miR-548b-5p, hsa-miR-548bb-5p, hsa-miR-548c-3p, hsa-miR-548c-5p, hsa-miR-548d-5p, hsa-miR-548f-5p, hsa-miR-548g-5p, hsa-miR-548h-5p, hsa-miR-548i, hsa-miR-548j-5p, hsa-miR-548k, hsa-miR-548l, hsa-miR-548o-5p, hsa-miR-548s, hsa-miR-548w, hsa-miR-548x-5p, hsa-miR-548y, hsa-miR-549a-3p, hsa-miR-550a-3-5p, hsa-miR-550a-5p, hsa-miR-550b-2-5p,
hsa-miR-557, hsa-miR-5571-5p, hsa-miR-5581-3p, hsa-miR-5589-5p, hsa-miR-559, hsa-miR-561-5p, hsa-miR-562, hsa-miR-567, hsa-miR-5685, hsa-miR-5689, hsa-miR-5694, hsa-miR-5697, hsa-miR-5699-5p, hsa-miR-571, hsa-miR-574-5p, hsa-miR-578, hsa-miR-582-5p, hsa-miR-584-5p, hsa-miR-587, hsa-miR-589-3p, hsa-miR-603, hsa-miR-608, hsa-miR-6086, hsa-miR-6088, hsa-miR-6127,
hsa-miR-6129, hsa-miR-6130, hsa-miR-6133, hsa-miR-6134, hsa-miR-615-3p, hsa-miR-619-5p, hsa-miR-623, hsa-miR-625-5p, hsa-miR-629-3p, hsa-miR-633, hsa-miR-642a-5p, hsa-miR-642b-5p, hsa-miR-648, hsa-miR-6499-3p, hsa-miR-650, hsa-miR-6500-3p, hsa-miR-6504-3p, hsa-miR-6506-5p, hsa-miR-6511a-3p, hsa-miR-6511a-5p, hsa-miR-6511b-3p, hsa-miR-6511b-5p, hsa-miR-6512-3p, hsa-miR-6513-5p, hsa-miR-6514-5p,
hsa-miR-6515-5p, hsa-miR-6516-5p, hsa-miR-653-3p, hsa-miR-655-3p, hsa-miR-655-5p, hsa-miR-657, hsa-miR-658, hsa-miR-660-3p, hsa-miR-661, hsa-miR-665, hsa-miR-671-5p, hsa-miR-6716-5p, hsa-miR-6718-5p, hsa-miR-6720-5p, hsa-miR-6724-5p, hsa-miR-6727-3p, hsa-miR-6728-5p, hsa-miR-6731-5p, hsa-miR-6734-5p, hsa-miR-6736-3p, hsa-miR-6737-5p, hsa-miR-6742-5p, hsa-miR-6747-3p, hsa-miR-6747-5p, hsa-miR-6752-5p,
hsa-miR-6756-3p, hsa-miR-676-5p, hsa-miR-6760-5p, hsa-miR-6761-5p, hsa-miR-6771-3p, hsa-miR-6773-5p, hsa-miR-6779-5p, hsa-miR-6780a-5p, hsa-miR-6780b-3p, hsa-miR-6780b-5p, hsa-miR-6782-3p, hsa-miR-6784-3p, hsa-miR-6785-5p, hsa-miR-6788-5p, hsa-miR-6791-3p, hsa-miR-6794-3p, hsa-miR-6794-5p, hsa-miR-6795-5p, hsa-miR-6799-5p, hsa-miR-6802-5p, hsa-miR-6808-5p, hsa-miR-6809-5p, hsa-miR-6811-5p, hsa-miR-6812-5p, hsa-miR-6815-5p,
hsa-miR-6817-3p, hsa-miR-6819-5p, hsa-miR-6829-3p, hsa-miR-6832-3p, hsa-miR-6833-3p, hsa-miR-6834-5p, hsa-miR-6840-3p, hsa-miR-6842-5p, hsa-miR-6845-3p, hsa-miR-6849-3p, hsa-miR-6851-5p, hsa-miR-6859-3p, hsa-miR-6862-3p, hsa-miR-6864-3p, hsa-miR-6865-5p, hsa-miR-6867-3p, hsa-miR-6867-5p, hsa-miR-6869-5p, hsa-miR-6872-3p, hsa-miR-6873-3p, hsa-miR-6875-3p, hsa-miR-6875-5p, hsa-miR-6878-5p, hsa-miR-6880-5p, hsa-miR-6883-5p,
hsa-miR-6884-5p, hsa-miR-6885-3p, hsa-miR-6887-5p, hsa-miR-6888-3p, hsa-miR-6890-3p, hsa-miR-6892-3p, hsa-miR-6893-5p, hsa-miR-6894-5p, hsa-miR-7-5p, hsa-miR-708-5p, hsa-miR-7106-5p, hsa-miR-7110-3p, hsa-miR-7110-5p, hsa-miR-7112-5p, hsa-miR-7113-3p, hsa-miR-7114-3p, hsa-miR-7153-3p, hsa-miR-7154-3p, hsa-miR-7157-5p, hsa-miR-7160-5p, hsa-miR-7162-3p, hsa-miR-744-3p, hsa-miR-758-5p, hsa-miR-759, hsa-miR-765,
hsa-miR-766-3p, hsa-miR-766-5p, hsa-miR-769-5p, hsa-miR-7703, hsa-miR-7843-3p, hsa-miR-7847-3p, hsa-miR-7854-3p, hsa-miR-7977, hsa-miR-8054, hsa-miR-8055, hsa-miR-8059, hsa-miR-8063, hsa-miR-8064, hsa-miR-8073, hsa-miR-8082, hsa-miR-8085, hsa-miR-8485, hsa-miR-873-5p, hsa-miR-877-3p, hsa-miR-877-5p, hsa-miR-887-5p, hsa-miR-888-5p, hsa-miR-92a-2-5p, hsa-miR-92a-3p, hsa-miR-92b-3p,
hsa-miR-93-5p, hsa-miR-936, hsa-miR-937-3p, hsa-miR-940, hsa-miR-943, hsa-miR-98-5p
